Organism: Homo sapiens
Source: DGIdb

Targets (5):
- CCR2 (C-C motif chemokine receptor 2): agonist; GuideToPharmacology
- CXCR3 (C-X-C motif chemokine receptor 3): inhibitor; GuideToPharmacology
- CCR3 (C-C motif chemokine receptor 3): agonist; GuideToPharmacology
- CCR1 (C-C motif chemokine receptor 1): agonist; GuideToPharmacology
- CCR5 (C-C motif chemokine receptor 5): inhibitor; GuideToPharmacology

Compound: CCL7
